# Female Urogenital Diseases

Organism: Homo sapiens
Source: Harmonizome dataset CTD Gene-Disease Associations
Set type: disease
Association: gene-disease associations by manual literature curation
Measurement: association by literature curation

Genes (18):
- HOXA13 (homeobox A13)
- ESR1 (estrogen receptor 1)
- MSX2 (msh homeobox 2)
- AMHR2 (anti-Mullerian hormone receptor type 2)
- PAX2 (paired box 2)
- LHX1 (LIM homeobox 1)
- WNT5A (Wnt family member 5A)
- EMX2 (empty spiracles homeobox 2)
- WNT7A (Wnt family member 7A)
- IGF1 (insulin like growth factor 1)
- AMH (anti-Mullerian hormone)
- TP63 (tumor protein p63)
- TIMP1 (TIMP metallopeptidase inhibitor 1)
- WNT4 (Wnt family member 4)
- LIF (LIF interleukin 6 family cytokine)
- HOXA10 (homeobox A10)
- HOXA11 (homeobox A11)
- BMPR1A (bone morphogenetic protein receptor type 1A)

Link: http://ctdbase.org/detail.go?type=disease&acc=MESH:D052776
